# TG(20:0/20:3n6/22:4(7Z,10Z,13Z,16Z))

Organism: Homo sapiens
Source: Harmonizome dataset HMDB Metabolites of Enzymes
Set type: metabolite
Association: protein-metabolite associations by manual literature curation
Measurement: association by literature curation

Genes (34):
APOA1, APOA4, APOA5, APOB, APOC3, APOE, CD36, CEL, CES1, CETP, CPT1A, CPT1B, CPT2, DGAT1, DGAT2, LIPA, LIPC, LIPE, LIPF, LIPG, LPL, MGLL, MOGAT1, MOGAT2, MOGAT3,
MTTP, P4HB, PLB1, PNLIP, PNLIPRP1, PNLIPRP2, PNPLA3, PNPLA4, SLC27A1

Link: http://www.hmdb.ca/metabolites/HMDB45962
